Organism: Mus musculus
Source: MSigDB 2026.2.Mm, GO cellular component

Members (107):
1110059G10Rik Acot12 Adrb2 Anapc7 Aox1 Apc2 Arhgap33os Arl13b Birc5 Cd34 Cdc6 Cdc7 Cdca8 Cenpe Cep131 Cep55 Chrna2 Cops2 Cyth4 Dctn1 Dnajc8 Dnali1 Dpysl2 Dusp11 Dzip1l
Eaf1 Eml4 Epb41 Esrra Fam50b Fam83d Fan1 Fkbp6 Flnc Gpx2 Haus3 Hnf4g Hsd3b1 Hsd3b2 Hsd3b3 Hsd3b4 Hsd3b5 Hsd3b6 Ift43 Ift88 Jpt1 Kcnv1 Kics2 Kif18a Kif20a
Kif20b Kif23 Klhdc8b Klhl22 Klhl4 Kmt5b Krr1 Mical1 Mical3 Mtus2 Ncaph2 Nek2 Ngrn Nisch Nudcd2 Nupr1 Olfm4 Parp3 Pcif1 Pcnt Phlpp2 Pik3r4 Pknox2 Ppp1r13l Prc1
Prkci Pycr3 Rab11fip3 Rab35 Rbm18 Rbm44 Rfxank Rmdn3 Rpgrip1 Septin2 Septin7 Septin9 Setx Ska1 Snrnp25 Spesp1 Sra1 Tex14 Tmem9 Tpx2 Trim45 Tubb1 Tubb2a Tubb2b Tubb3
Tubb4a Tubb4b Tubb5 Tubb6 Unc119 Usb1 Wapl

Gene list: GOCC_INTERCELLULAR_BRIDGE
intercellular bridge
Exact source: GO:0045171
